cellular response to copper ion (GO:0071280)
Mus musculus, miEAA, GO Annotations indirect mature

microRNAs (25):
mmu-miR-124-3p, mmu-miR-129-5p, mmu-miR-136-5p, mmu-miR-149-5p, mmu-miR-15a-5p, mmu-miR-17-5p, mmu-miR-1b-5p, mmu-miR-21a-3p, mmu-miR-223-3p, mmu-miR-301b-3p, mmu-miR-30e-5p, mmu-miR-340-5p, mmu-miR-425-5p, mmu-miR-466b-3p, mmu-miR-466c-3p, mmu-miR-466f-3p, mmu-miR-466m-3p, mmu-miR-466o-3p, mmu-miR-466p-3p, mmu-miR-541-5p, mmu-miR-758-3p, mmu-miR-7a-1-3p, mmu-miR-7a-2-3p, mmu-miR-9-5p, mmu-miR-93-5p
